Transcription factor: FOXA2 (forkhead box A2)
Species: Homo sapiens
Database: ChEA3, GTEx co-expression library
Content: the 300 genes whose expression follows the factor's most closely across GTEx samples

Co-expressed genes (300):
FOXA3, LINC00261, HNF1A-AS1, PALM3, AKR7A3, ARSD, STARD10, RAB17, HPN, LSR, SERPINA4, AKR7L, MAP3K21, GPR39, HNF1A, PGCKA1, SLC41A2, CMTM8, LINC00543, CACFD1, ZFPM1, SLC43A1, PXMP2, MUC1, GPRC5C,
TRIM50, ERO1B, BAIAP2L1, PBLD, TMEM97, CLPTM1L, SEC16B, ARSL, KRTCAP3, SERP1, SARDH, UNC5CL, ZNF69, RNF128, SMPDL3B, SLC37A4, SRPRA, DNAJC22, ERICH5, ONECUT1, MARVELD2, RRBP1, TIMCC, MOGS, FAM3B,
ALDH1A1, PRR15L, NR0B2, SPINK1, CBS, SLC39A5, DAP, PLPP6, SYVN1, EVA1A, SIDT2, LINC00365, FMO5, CYB5A, DCAF11, NR2F6, TMED6, LINC02532, MBL1P, GJB1, CDC42EP1, KRT18, ABCC6, MUC6, LLGL2,
NR5A2, P4HB, MECOM, ACTR3C, ANXA4, AKR1A1, CYP3A5, ACP2, MCIDAS, F11, ASL, HOMER2, SLC4A2, TOM1L1, VSIG2, IQGAP2, FAM174B, SLC33A1, SLC39A14, LINC01942, ANXA10, PDIA5, SRPRB, SLC35D2, LNX2,
SGK2, CLDN18, TM4SF4, ALG5, RASEF, OCLN, PRSS16, GALE, EPB41L4B, MNX1-AS2, FBP1, RASSF7, CTSE, DMRTA1, STEAP3, ABHD2, C11orf52, UGT2B15, SEC61B, MIA2, PLPP5, SYNPR-AS1, DDT, A1CF, CA9,
ADH1C, NCOA7-AS1, PRDX4, AFMID, SMIM22, KCTD14, SGSM3, COASY, XBP1, C9orf152, SLC25A5, PARD6B, MTARC2, CBLIF, SEC61A1, TMED2, LPCAT3, RASSF6, SLC25A16, SLC9A4, GSTA2, ELAPOR1, HSD17B8, ZBTB42, SH3YL1,
SEPHS2, TPRN, IGFALS, SEL1L, PDX1, CHDH, SLC25A15, ERP29, TXNDC11, GATM, PDIA2, SPR, A4GNT, TECPR1, SEPSECS, PHETA1, EDEM3, SLC26A9, SLC67A2, HGD, TMEM125, ALG2, PGC, ABCC6P2, TTC38,
JTB, FKBP11, TMEM92, GNMT, SLC25A10, CYSTM1, FZD5, SLC38A10, ATP4A, PIK3C2G, LGR4, PGAP6, COG3, VAV2, MPST, FOXP4, TFF2, XYLT2, SLC17A4, CLIC6, TMED9, CCNC, HERPUD1, CXCL17, RFX6,
ATP4B, C5, CAPN8, KCNE2, TOX3, LARP1B, GOLT1A, FUT1, GCKR, MAT1A, HMGCL, SCTR, ODR4, DNAJC1, TTR, SH2D4A, MPDU1, CFTR, CRACR2B, HABP2, TMUB1, TMEM238, TMEM220-AS1, VWA2, KIRREL2,
CELA3A, TPST2, SLC38A3, GGCX, KLK1, BHLHA15, SCLY, FGFR4, CEL, C1orf210, ZNF33B, SULT1C5P, EXOC3L4, TMC4, CGN, SLC50A1, TMEM51, SCP2, HSD17B2, PLIN5, LRRC59, CPB1, MNX1, CCKBR, EIF2AK3,
RFLNA, GLS2, TRIM74, TP53INP1, XYLB, CIAO2A, CPA2, SULT1C2, CAPN9, RBPJL, PCBD1, SHPK, LIPF, POU6F2-AS1, FOXP4-AS1, ACAA1, SFXN2, INSIG1, PRSS1, PROSER2, VSIG1, TMEM220, HM13, CREB3L1, DCXR,
TFF1, DECR2, PNLIPRP1, DDTL, MUC5AC, DNAJC3, GPT2, PLA2G1B, ABCC6P1, CTRL, CYP2C18, SERPINI2, CTRB1, SYCN, SLC25A13, FGL1, HPN-AS1, DHTKD1, AUP1, GPX2, COMTD1, CHST4, HMGCS2, UBA5, LBX2-AS1
